Organism: Dictyostelium discoideum
Source: Gene Ontology annotations
Aspect: biological process
Evidence codes: IBA biological aspect of ancestor; IEA electronic annotation

Genes annotated directly (2):
- DDB_G0289011 (hypothetical protein): involved in, IEA
- DDB_G0278571 (hypoxia induced family protein): involved in, IBA

GO term: mitochondrial respirasome assembly
The aggregation, arrangement and bonding together of respiratory enzyme complexes I, III and IV of the mitochondrial inner membrane to form a large supercomplex.
Identifier: GO:0097250
Synonyms: mitochondrial respiratory chain supercomplex assembly; mitochondrial respiratory supercomplex assembly
Parent terms: is a mitochondrion organization; is a mitochondrial respiratory chain complex assembly
